# Rarb (retinoic acid receptor, beta) (part 2 of 2)

Organism: Mus musculus
Source: TFLink, small- and large-scale evidence

Targets, continued:
Mrpl52, Mrpl55, Mrpl9, Mrps12, Mrps14, Mrps15, Mrps16, Mrps17, Mrps18b, Mrps18c, Mrps2, Mrps21, Mrps26, Mrps27, Mrps31, Mrps33, Mrps34, Mrps5, Mrps9, Mrs2, Mrtfa, Mrtfb, Msantd2, Msh2, Msh3,
Msh6, Msl2, Msmb, Msmo1, Msrb1, Msrb3, Msx1, Mt1, Mt2, Mta2, Mtarc1, Mtch1, Mtch2, Mtcl2, Mtcp1, Mtdh, Mterf2, Mterf4, Mtf2, Mtfr1, Mtfr1l, Mtg1, Mthfd1, Mtif2, Mtif3,
Mtmr10, Mtmr14, Mtmr2, Mtmr3, Mtmr4, Mtmr9, Mtnap1, Mtres1, Mtrex, Mtrf1l, Mtrr, Mtss1, Mttp, Mus81, Mvb12a, Mvd, Mvk, Mxd3, Mxd4, Mybbp1a, Mycbp, Mycbp2, Mycl, Mycn, Myef2,
Myg1, Myh10, Myh14, Myh9, Myl6b, Mylk, Myo18a, Myo1d, Myo6, Myo9a, Myo9b, Myorg, Mysm1, Mzf1, Mzt1, N4bp2, N4bp2l1, N4bp3, Naa16, Naa20, Naa30, Naa35, Naa38, Naa40, Naa60,
Nab2, Nabp1, Nabp2, Naca, Nacc1, Nacc2, Nadk2, Nadsyn1, Nae1, Naf1, Nagpa, Nags, Nans, Nap1l4, Napepld, Napg, Naprt, Nat10, Nat8f2, Nat9, Naxd, Naxe, Nbas, Nbeal1, Nbeal2,
Nbr1, Ncam1, Ncam2, Ncapd2, Ncapg, Ncapg2, Ncaph, Ncaph2, Ncbp1, Ncbp2, Ncbp2as2, Ncbp3, Ncdn, Nceh1, Nck1, Nckap5l, Nckipsd, Ncln, Ncoa1, Ncoa2, Ncoa4, Ncoa6, Ncor2, Ncs1, Ndc1,
Ndc80, Ndel1, Ndfip1, Ndfip2, Ndrg1, Ndufa10, Ndufa11, Ndufa12, Ndufa2, Ndufa5, Ndufa9, Ndufab1, Ndufaf1, Ndufaf2, Ndufaf3, Ndufaf4, Ndufaf5, Ndufaf6, Ndufaf7, Ndufaf8, Ndufb10, Ndufb2, Ndufb4, Ndufb5, Ndufb6,
Ndufb7, Ndufb8, Ndufb9, Ndufc2, Ndufs1, Ndufs2, Ndufs4, Ndufs6, Ndufs7, Ndufs8, Ndufv1, Ndufv2, Necab2, Necap1, Nectin1, Nectin2, Nectin3, Nedd1, Nedd4l, Neil1, Nek1, Nek11, Nek2, Nek7, Nek9,
Nelfa, Nemf, Nemp1, Nemp2, Net1, Neurl4, Nexn, Nf1, Nf2, Nfat5, Nfatc2, Nfatc2ip, Nfe2l1, Nfe2l2, Nfia, Nfib, Nfic, Nfil3, Nfix, Nfkbia, Nfkbib, Nfkbiz, Nfx1, Nfyb, Nfyc,
Ngb, Ngdn, Ngef, Ngly1, Nherf2, Nhlrc1, Nhlrc3, Nhp2, Nicn1, Nid2, Nim1k, Nip7, Nipa2, Nipal1, Nipal3, Nipsnap1, Nipsnap2, Nisch, Nkapd1, Nkiras1, Nkiras2, Nkrf, Nktr, Nkx2-1, Nlgn1,
Nlgn2, Nlk, Nlrx1, Nmbr, Nme1, Nme5, Nmnat1, Nmnat3, Nmral1, Nmt1, Nmt2, Nnmt, Noa1, Nob1, Noc2l, Noc3l, Noc4l, Nod1, Nol10, Nol11, Nol6, Nol7, Nol9, Nolc1, Nom1,
Nomo1, Nono, Nop10, Nop14, Nop2, Nop53, Nop56, Nop58, Nop9, Nopchap1, Nos1ap, Nos3, Nosip, Notch1, Notum, Nova1, Npas2, Npc1, Npc2, Npcd, Npdc1, Nphp3, Npl, Nploc4, Npm1,
Nprl2, Nprl3, Nptn, Nqo2, Nr0b2, Nr1h2, Nr1h3, Nr1i2, Nr1i3, Nr2c1, Nr2c2, Nr2c2ap, Nr2f6, Nr3c2, Nr4a3, Nr6a1, Nras, Nrbp1, Nrep, Nrf1, Nrg4, Nrip1, Nrn1l, Nrsn1, Nrsn2,
Nrtn, Nrxn2, Nrxn3, Nsa2, Nsdhl, Nsfl1c, Nsl1, Nsmce1, Nsmce2, Nsmce3, Nsmf, Nsun3, Nsun4, Nsun5, Nsun6, Nt5c3, Nt5dc3, Nt5m, Ntan1, Ntaq1, Nthl1, Ntm, Ntmt1, Ntrk2, Nuak1,
Nuak2, Nubp2, Nucb2, Nudc, Nudcd2, Nudt1, Nudt12, Nudt14, Nudt16, Nudt19, Nudt2, Nudt21, Nudt22, Nudt5, Nudt6, Nudt7, Nudt8, Nudt9, Nuf2, Nufip2, Numb, Numbl, Nup133, Nup153, Nup188,
Nup205, Nup214, Nup37, Nup43, Nup54, Nup58, Nup85, Nup88, Nup93, Nupr2, Nusap1, Nutf2, Nvl, Nxf1, Nxt1, Oaf, Oaz1, Obi1, Ocel1, Ociad1, Ocln, Odf2, Odr4, Ofd1, Oga,
Ogdh, Ogfod1, Ogfod2, Ogfrl1, Ogg1, Ogt, Oip5, Oit3, Ola1, Olig1, Oma1, Omd, Onecut1, Onecut2, Opa1, Opa3, Optn, Or13a25, Orai3, Orc1, Orc2, Orc3, Orc4, Orm1, Orm2,
Ormdl1, Ormdl2, Os9, Osbp, Osbpl1a, Osbpl2, Osbpl5, Osbpl8, Osbpl9, Oscp1, Osgin1, Osr2, Ost4, Otp, Otub1, Otub2, Otud1, Otud3, Otud6b, Otud7b, Otulin, Otulinl, Oxld1, Oxnad1, Oxr1,
Oxsm, Oxsr1, P2rx1, P2rx4, P3h1, P4ha1, P4ha2, P4hb, Pa2g4, Pabpc1, Pabpc4, Pabpn1, Pacc1, Pacrgl, Pacs1, Pacs2, Pacsin2, Paf1, Pafah1b1, Pafah1b2, Pafah2, Pah, Paics, Paip2, Paip2b,
Pak2, Pak4, Palb2, Pald1, Palmd, Pals1, Pam, Pan2, Pan3, Pank1, Pank2, Pank3, Paox, Paqr3, Paqr6, Paqr7, Paqr8, Pard3, Pard6b, Parg, Parm1, Parp3, Parp6, Parpbp, Pars2,
Pask, Patz1, Paxbp1, Pbk, Pbld1, Pbld2, Pbrm1, Pbx1, Pbx2, Pbx3, Pcbd2, Pcbp1, Pcbp3, Pcca, Pcdh10, Pcdh17, Pcdhga12, Pced1a, Pcgf3, Pcid2, Pcif1, Pck1, Pcmt1, Pcmtd1, Pcna,
Pcnp, Pcnt, Pcnx4, Pcp2, Pcp4l1, Pcsk4, Pcsk5, Pcsk7, Pctp, Pcx, Pcyox1l, Pcyt2, Pdap1, Pdcd10, Pdcd11, Pdcd2l, Pdcl3, Pde12, Pde1b, Pde2a, Pde3b, Pde4a, Pde4b, Pde4c, Pde4dip,
Pde6d, Pde7a, Pde8a, Pdgfa, Pdha1, Pdhb, Pdia2, Pdia5, Pdia6, Pdik1l, Pdk1, Pdk2, Pdk4, Pdlim5, Pdp1, Pdp2, Pdpk1, Pds5b, Pdss1, Pdss2, Pdxp, Pdzd2, Peak1, Pebp1, Pecr,
Peds1, Pemt, Penk, Per1, Per2, Pes1, Pet100, Pex1, Pex11b, Pex11g, Pex12, Pex13, Pex16, Pex19, Pex3, Pex6, Pfas, Pfdn4, Pfkfb2, Pfn1, Pfn4, Pgam1, Pgap2, Pgap6, Pgbd5,
Pgghg, Pgk1, Pgm2, Pgp, Pgrmc2, Phactr1, Phactr2, Phb1, Phb2, Phc2, Pheta1, Phf1, Phf12, Phf20, Phf20l1, Phf21a, Phf21b, Phf3, Phf5a, Phf7, Phf8, Phip, Phkg2, Phlda1, Phlpp1,
Phpt1, Phtf2, Phyh, Phyhd1, Phykpl, Pi4ka, Pi4kb, Pianp, Pias1, Pias3, Pidd1, Pierce2, Piga, Pigb, Pigf, Pigg, Pigm, Pign, Pigo, Pigp, Pigq, Pigs, Pigt, Pigx, Pih1d2,
Pik3ca, Pik3ip1, Pik3r1, Pik3r2, Pik3r3, Pik3r4, Pikfyve, Pim3, Pin1, Pin4, Pinlyp, Pip4k2b, Pip4k2c, Pip5k1a, Pip5k1c, Pipox, Pisd, Pitpna, Pitpnb, Pitrm1, Pitx2, Pitx3, Pja1, Pjvk, Pkd1,
Pkig, Pkm, Pkmyt1, Pkn2, Pknox1, Pkp4, Pla2g15, Pla2g2c, Pla2g6, Plaa, Plac8, Plag1, Plagl2, Plcb1, Plcg1, Plcl1, Pld1, Pld2, Pld3, Plec, Plekha3, Plekha8, Plekhb1, Plekhb2, Plekhf1,
Plekhf2, Plekhg2, Plekhg6, Plekhh3, Plekhm3, Plekho2, Plgrkt, Plin3, Plin5, Plk1, Plk2, Plk3, Plod3, Plpp1, Plpp3, Plppr2, Plppr3, Plrg1, Plscr1, Plscr3, Plxdc2, Plxna2, Plxnd1, Pm20d1, Pmepa1,
Pmm2, Pmpca, Pms1, Pms2, Pnisr, Pnkd, Pnn, Pno1, Pnpla2, Pnpla7, Pnpla8, Pnpo, Pnrc1, Poc1a, Poc5, Pofut1, Pofut2, Poglut2, Pogz, Pola1, Pola2, Polb, Pold2, Pold3, Poldip2,
Poldip3, Pole, Pole3, Pole4, Polh, Poli, Polk, Polq, Polr1a, Polr1c, Polr1d, Polr1g, Polr2a, Polr2b, Polr2e, Polr2g, Polr2h, Polr2i, Polr2j, Polr2l, Polr3a, Polr3b, Polr3d, Polr3e, Polr3f,
Polr3g, Polr3h, Polr3k, Pomk, Pomp, Pomt1, Pop5, Pop7, Por, Pou5f1, Ppa2, Ppan, Ppara, Ppat, Ppcdc, Ppdpf, Ppfia1, Ppfia3, Ppfibp1, Pphln1, Ppia, Ppib, Ppie, Ppif, Ppih,
Ppil4, Ppip5k1, Ppip5k2, Ppm1a, Ppm1b, Ppm1d, Ppm1g, Ppm1k, Ppm1l, Ppme1, Ppox, Ppp1cb, Ppp1cc, Ppp1r10, Ppp1r11, Ppp1r12b, Ppp1r12c, Ppp1r13l, Ppp1r15b, Ppp1r16a, Ppp1r1b, Ppp1r2, Ppp1r21, Ppp1r35, Ppp1r37,
Ppp1r3b, Ppp1r3c, Ppp1r3f, Ppp1r7, Ppp1r9b, Ppp2ca, Ppp2r1a, Ppp2r2b, Ppp2r3a, Ppp2r3c, Ppp2r5b, Ppp2r5d, Ppp2r5e, Ppp3ca, Ppp3cb, Ppp3r1, Ppp4c, Ppp4r1, Ppp4r3a, Ppp4r3b, Ppp4r4, Ppp6c, Ppp6r1, Ppp6r3, Pprc1,
Ppwd1, Pradc1, Prc1, Prcc, Prcd, Prdm1, Prdm10, Prdm11, Prdm15, Prdm4, Prdm9, Prdx1, Prdx2, Prdx6, Preb, Prep, Prex1, Prex2, Prickle1, Prickle4, Prim2, Prkaa2, Prkaca, Prkag2, Prkar1b,
Prkca, Prkcb, Prkce, Prkch, Prkcz, Prkd2, Prkdc, Prkra, Prkrip1, Prmt2, Prmt5, Prmt6, Prmt7, Proc, Prorp, Proser1, Proser2, Proser3, Proz, Prpf3, Prpf31, Prpf38a, Prpf4, Prpf40a, Prpf40b,
Prpf4b, Prpf8, Prps1, Prr12, Prr13, Prr14l, Prrc1, Prrg2, Prrt3, Prss36, Prtn3, Prxl2a, Psapl1, Psd3, Psen2, Psenen, Psip1, Psma1, Psma2, Psma6, Psma7, Psmb1, Psmb2, Psmb3, Psmb4,
Psmc1, Psmc2, Psmc3ip, Psmc4, Psmc6, Psmd12, Psmd13, Psmd2, Psmd4, Psmd5, Psmd6, Psmd9, Psme1, Psme2, Psme3ip1, Psmf1, Psmg3, Psph, Ptbp1, Ptbp3, Ptcd1, Ptcd2, Ptcd3, Ptch1, Ptdss2,
Pten, Ptges, Ptges2, Ptges3, Ptgfr, Ptgr2, Ptk2b, Ptma, Ptms, Ptov1, Ptpn1, Ptpn12, Ptpn13, Ptpn18, Ptpn2, Ptpn21, Ptpn3, Ptpn4, Ptpn5, Ptpn6, Ptprb, Ptprg, Ptprk, Ptprn, Ptprs,
Puf60, Pum2, Pum3, Pus1, Pus10, Pus3, Pus7, Pus7l, Pusl1, Pwp1, Pwp2, Pwwp2a, Pwwp3a, Pxk, Pxmp2, Pxmp4, Pxn, Pxylp1, Pygl, Pygo2, Pyroxd1, Pyurf, Qars1, Qprt, Qrich1,
Qrsl1, Qtgal, Qtrt2, R3hdm1, R3hdm2, Rab10, Rab11fip1, Rab11fip3, Rab13, Rab14, Rab17, Rab18, Rab21, Rab22a, Rab26, Rab27a, Rab28, Rab30, Rab33b, Rab35, Rab3a, Rab3d, Rab3il1, Rab40b, Rab40c,
Rab43, Rab4b, Rab5a, Rab5b, Rab5c, Rab5if, Rab6a, Rab7, Rab8a, Rabac1, Rabgap1, Rabgef1, Rabggta, Rabggtb, Rabl6, Rac1, Rad21, Rad23a, Rad51ap2, Rad51d, Rad54b, Rad54l2, Rad9b, Rae1, Rai1,
Ralb, Ralgapa1, Ralgapa2, Ralgapb, Ralgds, Ralgps1, Ralgps2, Raly, Ramac, Ramacl, Ran, Ranbp10, Ranbp2, Ranbp6, Ranbp9, Rap1b, Rap1gap, Rap1gap2, Rap1gds1, Rap2a, Rapgef1, Rapgef2, Rapgef4, Raph1, Rara,
Rarb, Rarg, Rarres2, Rars2, Rasal2, Rasd1, Rasgrp1, Rasgrp2, Rasl10b, Rassf1, Rassf4, Rassf7, Raver1, Rb1, Rbak, Rbbp4, Rbbp5, Rbbp6, Rbbp7, Rbis, Rbks, Rbl1, Rbl2, Rbm10, Rbm15,
Rbm17, Rbm22, Rbm25, Rbm26, Rbm27, Rbm3, Rbm34, Rbm38, Rbm39, Rbm4, Rbm42, Rbm47, Rbm48, Rbm4b, Rbm5, Rbm6, Rbm8a, Rbms1, Rbms3, Rbmxl1, Rbpj, Rbpms, Rbsn, Rc3h1, Rc3h2,
Rcan1, Rcan2, Rcan3, Rcbtb1, Rcbtb2, Rcc1, Rcc1l, Rcc2, Rccd1, Rce1, Rcl1, Rcn1, Rcn2, Rcor1, Rcor2, Rcor3, Rdh14, Rdh5, Rdh7, Rdh9, Recql, Recql4, Recql5, Reep3, Reep6,
Rela, Relch, Rell1, Rell2, Repin1, Reps1, Rer1, Rere, Rest, Retreg1, Retreg2, Retreg3, Retsat, Rev1, Rexo1, Rexo2, Rexo5, Rfc2, Rfc5, Rfesd, Rffl, Rfng, Rfwd3, Rfx1, Rfx2,
Rfx5, Rfxank, Rfxap, Rgl3, Rgmb, Rgp1, Rgs12, Rgs16, Rgs2, Rgs3, Rgs4, Rgs9bp, Rhbdd1, Rhcg, Rheb, Rhoa, Rhobtb1, Rhobtb2, Rhof, Rhot1, Rhot2, Rhpn1, Rhpn2, Ribc1, Ric8a,
Rictor, Rigi, Rilp, Rilpl1, Rint1, Riok2, Riok3, Ripk1, Rita1, Rlf, Rlim, Rmdn1, Rmdn3, Rmi1, Rmnd5a, Rmp64, Rnaseh2a, Rnd1, Rnd2, Rnf103, Rnf111, Rnf121, Rnf123, Rnf126, Rnf128,
Rnf13, Rnf135, Rnf139, Rnf146, Rnf149, Rnf166, Rnf185, Rnf19a, Rnf208, Rnf214, Rnf24, Rnf26, Rnf31, Rnf38, Rnf4, Rnf40, Rnf41, Rnf44, Rnf5, Rnf6, Rnf7, Rnf8, Rnft2, Rngtt, Rnh1,
Rnmt, Rnpc3, Rnpepl1, Ro60, Robo4, Rogdi, Rom1, Ropn1l, Rorc, Rpa3, Rpain, Rpap1, Rpe, Rpia, Rpl10, Rpl11, Rpl12, Rpl13, Rpl13a, Rpl15, Rpl17, Rpl18, Rpl18a, Rpl21, Rpl22,
Rpl23, Rpl23a, Rpl24, Rpl26, Rpl27, Rpl27a, Rpl29, Rpl3, Rpl30, Rpl31, Rpl34, Rpl35a, Rpl36, Rpl36a, Rpl38, Rpl4, Rpl41, Rpl5, Rpl7a, Rpl8, Rpl9, Rplp0, Rplp2, Rpn1, Rpn2,
Rpp14, Rpp25, Rpp38, Rprd1a, Rprd2, Rps11, Rps13, Rps15, Rps15a, Rps16, Rps19, Rps19bp1, Rps2, Rps20, Rps21, Rps23, Rps26, Rps27, Rps27a, Rps27l, Rps29, Rps3, Rps3a1, Rps4x, Rps5,
Rps6, Rps6ka2, Rps6ka5, Rps6kl1, Rps7, Rps8, Rptor, Rpusd1, Rpusd2, Rpusd3, Rraga, Rragc, Rragd, Rrbp1, Rreb1, Rrm1, Rrm2b, Rrp1, Rrp15, Rrp36, Rrp8, Rrp9, Rrs1, Rsbn1l, Rsf1,
Rsl24d1, Rsph4a, Rspry1, Rsrc1, Rsrc2, Rsrp1, Rtca, Rtcb, Rtf1, Rtf2, Rtn3, Rtn4, Rtn4ip1, Rtraf, Rubcn, Rufy3, Rundc3a, Rusc1, Rusc2, Ruvbl1, Ruvbl2, Rwdd1, Rwdd3, Rwdd4a, Rxra,
Rxrg, Ryk, S100a1, S100pbp, Sack1f, Safb, Safb2, Samd1, Samd8, Samhd1, Samm50, Samtor, Sanbr, Sap30bp, Sap30l, Sar1b, Sardh, Sarnp, Sars2, Sart1, Sart3, Sash1, Sass6, Satb1, Satb2,
Sav1, Saxo6, Saysd1, Sbf1, Sbno1, Sbno2, Sc5d, Scaf1, Scaf4, Scaf8, Scai, Scamp5, Scap, Scarb1, Scarb2, Scd1, Scfd1, Scfd2, Schip1, Sclt1, Scly, Scn1a, Scnm1, Sco1, Scoc,
Scp2, Scrib, Scrn2, Scrn3, Sdad1, Sdc4, Sde2, Sdf2l1, Sdha, Sdhaf3, Sdk1, Sdsl, Sec11a, Sec14l1, Sec14l2, Sec14l5, Sec16a, Sec16b, Sec22a, Sec22b, Sec23b, Sec23ip, Sec24a, Sec24d, Sec31a,
Sec61a1, Sec61a2, Sec62, Sec63, Secisbp2, Secisbp2l, Sel1l, Selenbp1, Selenof, Selenok, Selenop, Selenos, Sema3f, Sema4a, Sema4b, Sema4g, Sema6c, Senp1, Senp3, Senp5, Senp8, Sephs1, Sephs2, Sepsecs, Septin11,
Septin2, Septin5, Septin7, Serac1, Serbp1, Serf2, Sergef, Serp1, Serpina1c, Serpina5, Serpina6, Serpina9, Serpinb6a, Serpinc1, Serpind1, Serpini1, Sertad1, Sertad2, Sertad4, Sesn1, Sesn2, Sesn3, Setd1a, Setd3, Setd5,
Setdb2, Setx, Sf1, Sf3a2, Sf3a3, Sf3b1, Sf3b2, Sf3b6, Sfpq, Sfswap, Sft2d1, Sft2d2, Sfxn1, Sfxn4, Sfxn5, Sgf29, Sgip1, Sgk1, Sgk2, Sgms1, Sgo2, Sgpp2, Sgsm3, Sh2d3c, Sh2d5,
Sh2d6, Sh3bgrl2, Sh3bp1, Sh3bp4, Sh3bp5, Sh3d19, Sh3gl1, Sh3glb2, Sh3pxd2a, Sh3rf3, Shank3, Sharpin, Shc1, Shcbp1, Shcbp1l, Shisa7, Shkbp1, Shld1, Shld2, Shmt1, Shox2, Shprh, Shq1, Shroom1, Siae,
Siah1b, Siah2, Sidt2, Sigmar1, Sik1, Sik3, Sike1, Sil1, Sin3a, Sin3b, Sipa1, Sipa1l1, Siral2, Sirt1, Sirt2, Sirt3, Siva1, Ska1, Ski, Skic8, Skil, Skp1, Skp2, Slain2, Slc10a2,
Slc10a7, Slc11a1, Slc11a2, Slc12a2, Slc12a7, Slc15a4, Slc16a1, Slc16a3, Slc19a1, Slc19a2, Slc1a5, Slc20a1, Slc22a1, Slc22a15, Slc22a4, Slc22a7, Slc23a1, Slc23a2, Slc24a4, Slc25a19, Slc25a22, Slc25a23, Slc25a25, Slc25a28, Slc25a29,
Slc25a3, Slc25a30, Slc25a32, Slc25a34, Slc25a36, Slc25a38, Slc25a39, Slc25a4, Slc25a40, Slc25a42, Slc25a47, Slc25a5, Slc25a51, Slc25a53, Slc26a6, Slc27a2, Slc27a5, Slc29a1, Slc2a5, Slc2a9, Slc30a1, Slc30a5, Slc30a6, Slc30a9, Slc33a1,
Slc33a2, Slc35a2, Slc35a4, Slc35b1, Slc35b2, Slc35b3, Slc35b4, Slc35c1, Slc35d1, Slc35e1, Slc35f6, Slc35g1, Slc37a3, Slc38a10, Slc38a12, Slc38a2, Slc38a3, Slc38a6, Slc38a7, Slc39a1, Slc39a11, Slc39a14, Slc39a3, Slc39a9, Slc3a2,
Slc41a1, Slc43a2, Slc44a1, Slc45a4, Slc46a1, Slc46a3, Slc48a1, Slc49a3, Slc49a4, Slc4a1ap, Slc4a2, Slc4a3, Slc4a4, Slc4a7, Slc4a8, Slc50a1, Slc52a2, Slc5a6, Slc60a2a, Slc60a2b, Slc61a1, Slc66a2, Slc67a1, Slc67a2, Slc68a2,
Slc6a12, Slc6a13, Slc6a16, Slc6a5, Slc6a6, Slc72a1, Slc7a5, Slc7a6os, Slc7a7, Slc8b1, Slco2a1, Slco2b1, Slco4a1, Slco5a1, Slf2, Slfn2, Slk, Slmap, Slu7, Slx1b, Slx4ip, Slx9, Smad1, Smad2, Smad3,
Smad6, Smad7, Smarcal1, Smarcc2, Smarcd1, Smarcd2, Smarcd3, Smarce1, Smc1a, Smc2, Smc4, Smc5, Smcr8, Smdt1, Smg1, Smg5, Smg6, Smg7, Smim1, Smim11, Smim12, Smim14, Smim20, Smim35, Smim7,
Smim8, Smndc1, Smoc1, Smpd1, Smpd3, Smpd4, Smu1, Snai1, Snai3, Snap29, Snapc2, Snapc3, Snapin, Snd1, Sned1, Snf8, Snhg16, Snn, Snrnp200, Snrnp25, Snrnp27, Snrnp35, Snrnp40, Snrnp70, Snrpa1,
Snrpb2, Snrpd3, Snrpe, Snrpf, Snrpg, Sntg1, Snu13, Snx1, Snx11, Snx12, Snx13, Snx15, Snx17, Snx18, Snx19, Snx21, Snx29, Snx3, Snx32, Snx33, Snx5, Snx8, Snx9, Socs2, Socs4,
Socs5, Socs7, Sod1, Sod2, Son, Sorbs3, Sorcs2, Sort1, Sos1, Sox12, Sox4, Sox7, Sox8, Sp1, Sp2, Sp3, Sp4, Sp5, Sp9, Spa17, Spaca6, Spag4, Spag5, Spag7, Spart,
Spast, Spata1, Spata17, Spata33, Spata7, Spats2, Spc24, Spc25, Spcs2, Spcs3, Spdl1, Spdye4b, Specc1l, Sphk2, Spin1, Spink10, Spint2, Spns1, Spns2, Spout1, Spp2, Sppl2b, Sppl3, Spred1, Spring1,
Spry1, Spry4, Spryd3, Spryd7, Spsb3, Sptbn1, Sptbn4, Sptlc1, Sptlc2, Sptssa, Spty2d1, Sqle, Sqor, Sra1, Srcap, Srd5a3, Srebf1, Srek1ip1, Srf, Srfbp1, Srgap2, Srm, Srp14, Srp19, Srp68,
Srp9, Srpra, Srr, Srrd, Srrt, Srsf10, Srsf11, Srsf2, Srsf4, Srsf5, Srsf6, Srsf7, Srsf9, Ss18l1, Ss18l2, Ssbp1, Ssbp2, Ssbp3, Ssmem1, Ssna1, Ssr1, Ssr3, Ssr4, Ssu72, Ssx2ip,
St13, St18, St3gal3, St3gal5, St6gal1, St6galnac6, St7l, St8sia3, Stag2, Stard10, Stard13, Stard3, Stard3nl, Stard4, Stard5, Stard6, Stard7, Stard8, Stard9, Stat3, Stat5a, Stat6, Stau1, Steap3, Stil,
Stim1, Stim2, Stimate, Stip1, Stk11, Stk16, Stk25, Stk3, Stk32c, Stk35, Stk38l, Stk4, Stk40, Stn1, Stoml2, Ston2, Stpg1, Strada, Stradb, Strap, Strbp, Strip1, Strip2, Strn4, Stt3a,
Stub1, Stx12, Stx16, Stx18, Stx2, Stx4a, Stx5a, Stx6, Stx8, Stxbp4, Stxbp5, Stxbp5l, Styx, Styxl1, Sub1, Sucla2, Suclg1, Suds3, Sufu, Sugp1, Sugp2, Sulf1, Sult1d1, Sult2a8, Sult5a1,
Sumo3, Sun1, Sun2, Suox, Supt16, Supt20, Supt3, Supt5, Supt7l, Surf1, Surf2, Susd6, Suv39h1, Suz12, Svil, Svip, Swi5, Swsap1, Swt1, Syde2, Syf2, Syn3, Syncrip, Syngr2, Syngr4,
Synj1, Synj2, Synpo, Sys1, Syt4, Syvn1, Szt2, Tab2, Tab3, Tacc1, Tacc3, Taco1, Tada1, Tada2a, Tada2b, Taf12, Taf13, Taf15, Taf1c, Taf1d, Taf3, Taf4, Taf4b, Taf5l, Taf6l,
Tafa5, Tamalin, Tamm41, Taok1, Tapt1, Tars1, Tars2, Tars3, Tas1r1, Tasor2, Tatdn1, Tatdn2, Tatdn3, Tbc1d10b, Tbc1d13, Tbc1d14, Tbc1d15, Tbc1d16, Tbc1d17, Tbc1d2, Tbc1d22b, Tbc1d4, Tbc1d5, Tbc1d7, Tbc1d8,
Tbca, Tbcb, Tbcc, Tbccd1, Tbcd, Tbce, Tbcel, Tbck, Tbl1xr1, Tbl3, Tbp, Tbpl1, Tbrg4, Tcaim, Tcam1, Tceanc, Tceanc2, Tcerg1, Tcf12, Tcf25, Tcf3, Tcf4, Tcf7l2, Tchp, Tcirg1,
Tcof1, Tcp1, Tcp11l1, Tcp11l2, Tcta, Tctn1, Tctn3, Tdg, Tdp1, Tdrd3, Tdrkh, Tead2, Tec, Tecpr1, Tecpr2, Tecr, Tedc2, Tef, Tent2, Tent4a, Tent4b, Tent5b, Tepsin, Terf1, Terf2,
Tes, Tet1, Tet2, Tet3, Tex12, Tex2, Tex261, Tfam, Tfap4, Tfcp2, Tfdp2, Tfeb, Tfip11, Tfpt, Tfr2, Tfrc, Tgds, Tgfb2, Tgfbr3, Tgm1, Tgm2, Tgoln1, Tgs1, Thada, Thap1,
Thap2, Thap3, Thap4, Them4, Them6, Thoc1, Thop1, Thra, Thrap3, Thrb, Thumpd1, Thumpd3, Ticrr, Tigar, Tigd2, Tigd3, Tigd5, Timcc, Timd2, Timm10, Timm13, Timm17a, Timm23, Timm44, Timm50,
Timm9, Timmdc1, Tinf2, Tiparp, Tipin, Tirap, Tkfc, Tlcd2, Tle1, Tle2, Tle4, Tle6, Tlk1, Tlk2, Tlnrd1, Tlr11, Tlr3, Tlx2, Tm2d2, Tm6sf2, Tm7sf2, Tm7sf3, Tma16, Tma7, Tmbim4,
Tmbim6, Tmc1, Tmcc1, Tmcc3, Tmco1, Tmco4, Tmco6, Tmed1, Tmed2, Tmed3, Tmed5, Tmed9, Tmem101, Tmem106b, Tmem107, Tmem11, Tmem115, Tmem116, Tmem125, Tmem126a, Tmem126b, Tmem127, Tmem129, Tmem131, Tmem132b,
Tmem135, Tmem143, Tmem147, Tmem14a, Tmem14c, Tmem160, Tmem161b, Tmem164, Tmem167, Tmem167b, Tmem168, Tmem169, Tmem175, Tmem176a, Tmem176b, Tmem177, Tmem178b, Tmem179b, Tmem18, Tmem183a, Tmem186, Tmem192, Tmem205, Tmem209, Tmem214,
Tmem217, Tmem218, Tmem219, Tmem220, Tmem222, Tmem223, Tmem229b, Tmem242, Tmem245, Tmem248, Tmem25, Tmem256, Tmem38a, Tmem39a, Tmem41a, Tmem42, Tmem50b, Tmem53, Tmem60, Tmem62, Tmem63b, Tmem64, Tmem68, Tmem79, Tmem82,
Tmem86a, Tmem86b, Tmem87a, Tmem87b, Tmem9, Tmem94, Tmem97, Tmem9b, Tmf1, Tmie, Tmpo, Tmprss6, Tmt1b, Tmtc3, Tmtc4, Tmub1, Tmx1, Tmx2, Tmx4, Tnfaip1, Tnfaip3, Tnfaip8, Tnfaip8l1, Tnfrsf1b, Tnk2,
Tnks, Tnpo1, Tnpo2, Tnrc18, Tnrc6a, Tnrc6b, Tnrc6c, Tns1, Tob1, Tob2, Tollip, Tom1l2, Tomm20, Tomm22, Tomm40, Tomm40l, Tomm5, Tomm6, Tomm70a, Top2a, Top2b, Top3a, Top3b, Top6bl, Topbp1,
Tor1a, Tor1aip1, Tor1b, Tor2a, Tor3a, Tpcn1, Tpd52l2, Tpgs1, Tpgs2, Tpm1, Tpm2, Tpm3, Tpmt, Tpp2, Tpr, Tpra1, Tprg1l, Tprn, Tpst1, Tpt1, Tpx2, Tra2a, Trabd, Tradd, Traf2,
Traf3, Traf4, Traf5, Traf6, Traf7, Trafd1, Traip, Tram1, Tram1l1, Tram2, Trap1, Trappc10, Trappc11, Trappc2, Trappc2b, Trappc2l, Trappc6b, Trappc8, Trappc9, Treh, Trex1, Trf, Trh, Triap1, Trib1,
Trib2, Trim14, Trim21, Trim24, Trim3, Trim32, Trim35, Trim45, Trim47, Trim68, Triobp, Trip10, Trip11, Trip12, Trip4, Trir, Trmo, Trmt1, Trmt10a, Trmt10c, Trmt13, Trmt1l, Trmt44, Trmt5, Trmt6,
Trmt61a, Trnau1ap, Trnt1, Troap, Trp53, Trp53bp1, Trp53i13, Trp53inp1, Trp53inp2, Trp53rka, Trpc4ap, Trpm3, Trpm7, Trpt1, Trub2, Tsacc, Tsc1, Tsc2, Tsc22d3, Tsc22d4, Tsen15, Tsen54, Tsfm, Tsg101, Tsga10,
Tshz1, Tshz2, Tsku, Tsn, Tsnax, Tsnaxip1, Tspan12, Tspan13, Tspan14, Tspan15, Tspan17, Tspan3, Tspan33, Tspan4, Tspyl1, Tspyl2, Tsr1, Tsr3, Tssk6, Tst, Tstd2, Ttbk2, Ttc13, Ttc14, Ttc17,
Ttc21b, Ttc3, Ttc32, Ttc36, Ttc39b, Ttc39c, Ttc39d, Ttc4, Ttc41, Ttc5, Ttc7, Ttc8, Ttc9c, Ttf2, Ttll11, Ttll13, Ttll4, Ttll5, Ttpa, Ttr, Ttyh2, Ttyh3, Tuba1a, Tuba1c, Tubb4b,
Tubb6, Tubgcp2, Tubgcp3, Tubgcp5, Tubgcp6, Tufm, Tusc2, Tut1, Tut7, Tvp23b, Twf1, Twf2, Twnk, Txlng, Txn1, Txn2, Txndc11, Txndc12, Txndc16, Txndc17, Txndc9, Txnip, Txnl4b, Txnrd1, Txnrd3,
Tysnd1, Tyw3, Tyw5, U2af1, U2surp, Uaca, Uba3, Uba5, Uba52, Uba6, Ubac1, Ubac2, Ubald2, Ubap1, Ubap2l, Ubash3b, Ubb, Ubc, Ube2a, Ube2b, Ube2c, Ube2d2a, Ube2d3, Ube2e2, Ube2f,
Ube2g1, Ube2g2, Ube2h, Ube2i, Ube2j1, Ube2j2, Ube2k, Ube2m, Ube2o, Ube2q1, Ube2q2, Ube2ql1, Ube2s, Ube2u, Ube2v1, Ube2z, Ube3a, Ube3b, Ube3d, Ubl7, Ublcp1, Ubn1, Ubn2, Ubox5, Ubp1,
Ubqln1, Ubqln4, Ubr1, Ubr3, Ubr5, Ubxn1, Ubxn10, Ubxn11, Ubxn8, Uchl5, Uck1, Uck2, Uckl1, Ucp1, Uevld, Ufc1, Ufl1, Ufm1, Ufsp1, Uggt2, Ugp2, Ugt1a6b, Ugt2a3, Ugt2b34, Uhrf1,
Uhrf2, Ulk1, Ulk2, Umad1, Umps, Unc119b, Unc13a, Unc45a, Unc50, Unc5b, Ung, Uox, Upb1, Upf1, Upf2, Upf3a, Upp2, Uprt, Uqcc1, Uqcc3, Uqcc4, Uqcc6, Uqcrc2, Uqcrfs1, Uqcrh,
Urad, Urb1, Urb2, Urgcp, Urm1, Uroc1, Urod, Use1, Usf1, Usf2, Usf3, Usp1, Usp12, Usp2, Usp20, Usp21, Usp22, Usp28, Usp3, Usp30, Usp31, Usp32, Usp35, Usp37, Usp4,
Usp43, Usp5, Usp53, Usp54, Usp6nl, Usp8, Usp9x, Uspl1, Utp11, Utp14b, Utp15, Utp25, Utp3, Uty, Uvrag, Uvssa, Uxs1, Vamp1, Vamp2, Vamp4, Vasn, Vasp, Vcf1, Vcl, Vcp,
Vdac1, Vdac2, Vegfa, Vezt, Vgf, Vgll4, Vipr1, Vkorc1, Vma12, Vma22, Vmac, Vmn1r4, Vmp1, Vpreb1a, Vps11, Vps13d, Vps16, Vps18, Vps25, Vps26b, Vps29, Vps33a, Vps33b, Vps41, Vps4a,
Vps4b, Vps50, Vps51, Vps9d1, Vrk1, Vrk3, Vta1, Vti1b, Vwa2, Vwa3b, Wars1, Wars2, Wasf1, Wasf2, Washc1, Washc2, Washc4, Washc5, Wasl, Wbp1, Wbp11, Wbp1l, Wbp4, Wdfy1, Wdfy2,
Wdhd1, Wdpcp, Wdr1, Wdr24, Wdr25, Wdr3, Wdr37, Wdr4, Wdr43, Wdr44, Wdr45b, Wdr47, Wdr48, Wdr5, Wdr53, Wdr59, Wdr62, Wdr7, Wdr70, Wdr73, Wdr74, Wdr76, Wdr77, Wdr82, Wdr90,
Wdr91, Wdsub1, Wdtc1, Wee1, Wfs1, Wipf3, Wipi1, Wipi2, Wiz, Wnk1, Wnk4, Wnt16, Wnt2, Wnt5a, Wrap53, Wrap73, Wsb1, Wtap, Wwc2, Wwox, Wwp1, Xab2, Xbp1, Xdh, Xndc1,
Xntrpc, Xpc, Xpnpep3, Xpo1, Xpo5, Xpo7, Xpot, Xrcc1, Xrcc3, Xrcc4, Xrcc5, Xrcc6, Xrn2, Xrra1, Xtbd1, Yars1, Ybx1, Yes1, Yif1a, Yif1b, Yipf2, Yipf3, Yipf5, Yipf6, Yju2,
Yju2b, Ypel3, Ypel5, Yrdc, Ythdf1, Ythdf2, Ythdf3, Ywhab, Ywhag, Ywhaq, Ywhaz, Yy1, Zbed4, Zbed6, Zbp1, Zbtb11, Zbtb16, Zbtb17, Zbtb18, Zbtb20, Zbtb24, Zbtb26, Zbtb3, Zbtb37, Zbtb38,
Zbtb39, Zbtb40, Zbtb43, Zbtb44, Zbtb45, Zbtb48, Zbtb49, Zbtb5, Zbtb6, Zbtb7a, Zbtb7b, Zbtb8os, Zbtb9, Zc2hc1a, Zc3h10, Zc3h11a, Zc3h12d, Zc3h13, Zc3h18, Zc3h3, Zc3h4, Zc3h6, Zc3h7a, Zc3hav1l, Zcchc14,
Zcchc17, Zcchc24, Zcchc7, Zcrb1, Zdhhc13, Zdhhc14, Zdhhc16, Zdhhc20, Zdhhc21, Zdhhc24, Zdhhc4, Zdhhc5, Zdhhc9, Zeb2, Zer1, Zfand1, Zfand2a, Zfand2b, Zfand4, Zfand5, Zfas1, Zfat, Zfc3h1, Zfhx2, Zfhx4,
Zfp1006, Zfp101, Zfp11, Zfp113, Zfp114, Zfp119a, Zfp12, Zfp120, Zfp128, Zfp143, Zfp148, Zfp169, Zfp174, Zfp180, Zfp189, Zfp207, Zfp236, Zfp24, Zfp26, Zfp275, Zfp276, Zfp277, Zfp28, Zfp280b, Zfp280c,
Zfp280d, Zfp281, Zfp292, Zfp318, Zfp326, Zfp335, Zfp341, Zfp346, Zfp365, Zfp367, Zfp369, Zfp36l1, Zfp36l2, Zfp384, Zfp385b, Zfp386, Zfp39, Zfp395, Zfp398, Zfp40, Zfp408, Zfp41, Zfp414, Zfp428, Zfp438,
Zfp457, Zfp458, Zfp46, Zfp472, Zfp473, Zfp511, Zfp513, Zfp518a, Zfp524, Zfp526, Zfp532, Zfp553, Zfp560, Zfp566, Zfp568, Zfp574, Zfp58, Zfp580, Zfp592, Zfp597, Zfp598, Zfp605, Zfp606, Zfp608, Zfp609,
Zfp617, Zfp619, Zfp62, Zfp629, Zfp64, Zfp646, Zfp65, Zfp653, Zfp661, Zfp664, Zfp668, Zfp672, Zfp68, Zfp687, Zfp688, Zfp689, Zfp691, Zfp696, Zfp7, Zfp703, Zfp706, Zfp715, Zfp719, Zfp74, Zfp740,
Zfp746, Zfp764l1, Zfp770, Zfp771, Zfp800, Zfp809, Zfp81, Zfp810, Zfp827, Zfp830, Zfp839, Zfp846, Zfp865, Zfp866, Zfp871, Zfp874b, Zfp882, Zfp9, Zfp933, Zfp935, Zfp949, Zfp950, Zfp951, Zfp958, Zfp959,
Zfp960, Zfp961, Zfp975, Zfp994, Zfpl1, Zfpm1, Zfr, Zfyve1, Zfyve19, Zfyve21, Zfyve27, Zgpat, Zgrf1, Zik1, Zkscan17, Zkscan2, Zkscan3, Zkscan5, Zkscan6, Zmat1, Zmiz1, Zmpste24, Zmym3, Zmym4, Zmym5,
Zmym6, Zmynd11, Zmynd19, Zmynd8, Znfx1, Zng1, Znhit1, Znhit2, Znrd2, Znrf2, Znrf3, Zp1, Zpr1, Zranb1, Zranb2, Zranb3, Zscan2, Zscan20, Zscan25, Zscan26, Zswim1, Zswim3, Zswim4, Zswim5, Zswim6,
Zw10, Zwilch, Zwint, Zyg11a, Zzef1, Zzz3
